Alport syndrome 2
Xenopus tropicalis, Alliance of Genome Resources disease annotations

An Alport syndrome that has material basis in homozygous or compound heterozygous mutation in the COL4A3 or the COL4A4 gene, both of which map to chromosome 2q.

Identifier: DOID:0110033
Synonyms: Alport syndrome 2, autosomal recessive; Alport syndrome type 2; ATS2; autosomal recessive Alport syndrome
Parent terms: is a autosomal recessive disease; is a Alport syndrome
Evidence codes: IEA electronic annotation

Associated genes (1):
- mpv17 (mitochondrial inner membrane protein MPV17): implicated via orthology, IEA based on Mpv17 (Mmu)
